microRNA set: AAUUGAU
Species: Mus musculus
Database: miEAA, miRBase Seed family mature

microRNAs (1):
- mmu-miR-6390
